Organism: Homo sapiens
Source: ChEA3, GTEx co-expression library
Content: the 300 genes whose expression follows the factor's most closely across GTEx samples

Co-expressed genes (300):
ZBTB3, NME6, CSTF1, NAIF1, CCDC142, TIRAP, CNOT11, NUDT22, NUBP1, MAD2L1BP, TTI2, ACSF3, CCDC174, ZNF557, SWSAP1, DHRSX, MTFMT, RAB6A, ZSWIM1, ALKBH1, MLX, ZSWIM3, ZNF79, WRAP73, NAA60,
HDHD5, BCL2L12, APBA3, ASTE1, MED18, POLR1H, BCDIN3D, GDPGP1, ALG12, ZNF490, GUCD1, SPRED1, ZSCAN16, PTPRA, HAUS8, ZNF787, ZNF619, CLP1, CAMSAP2, ZNF526, KLHL36, GEMIN7, SDHAF2, LRP11, ZNF701,
PARS2, TMEM186, TOR4A, C2orf68, FASTKD4, RTN4, CCDC71, ABT1, FBXO38, MTMR14, ARAF, MRPL53, WRAP53, NUDT16L2P, DOCK1, TMEM223, GCC1, PPP2CB, GRID1, TMED1, NORAD, OGFOD2, ZNF564, CHTF8, MRPL44,
ACTMAP, ZNF830, GPANK1, FASTKD3, RAC1, CYREN, TEFM, C6orf47, ZNF747, SLC7A6OS, ZNF687, OXA1L, DPP9-AS1, MIA2, TTI1, ZNF155, ATPAF2, SCARNA12, PIGBOS1, SCYL3, RAVER1, INTS8, RNF31, GNG5, FXN,
DNMT3A, ZNF264, OXSM, AIFM1, ZC3H10, ZNF552, ZKSCAN4, BLOC1S4, OPHN1, CCDC97, ZNF480, OXNAD1, ZNF763, APOBEC3F, MTG2, CARS2, TAF8, DPYSL2, ARHGEF4, RUFY3, MTO1, MRPL16, MRPS12, ZNF852, MAIP1,
TMCO6, ZNF669, C18orf21, CPT2, EXO5, SERINC1, GBGT1, GPN2, ZNF408, PPP1R35, FBXO46, PEA15, PTCD1, NSUN5, BCKDK, ZNF765, ZNF691, GET4, VPS26C, DDX28, MED11, SMCR8, TNPO3, ACAD10, SAAL1,
ZNF417, HPS6, RBM15, BUD13, RAP2A, DYNLL1, TRIM21, RPUSD2, ASB16-AS1, KTI12, ZSCAN9, PREX2, FADD, CRADD, MUL1, STK16, ZNF222, ISY1, MAGI2, ME2, ZNF587B, PPP2R2B, RNF11, ZNF586, PGBD4,
RMC1, INTS9, ZNF808, SNIP1, NFYC, ZNF230, TOE1, ARID3A, MTRF1, PPP2R2C, GSR, ADA, GNL3L, MTERF1, ZKSCAN7, BAK1, SEPTIN7, C8orf76, NTRK2, RHOF, KIN, APP, FSAF1, MRPS31, NSUN3,
GTF2H2C, LPCAT3, NADK, LENG1, C5orf63, JMJD4, ZNF69, MTFP1, CCDC32, POLG2, DGKD, SRBD1, IRF2, TOP3A, MRM3, MRFAP1, PHKA2, USP10, NAT1, PCDHGC3, VMA12, RNPEPL1, TTN-AS1, MAPKAPK2, TRMT2B,
HARS2, RAB27A, CYB561D2, E2F4, CTTNBP2, GNAQ, EIF1AD, ASB7, INTS5, VIPAS39, TMEM69, ZDHHC7, MBD4, MOB3A, CDK2AP1, RMI1, TYW2, SEPTIN8, ZNF672, MRPS2, ERCC6L2-AS1, GPM6B, ZNF319, OPA3, RAB22A,
TEPSIN, EXOSC3, RAF1, TXNRD2, OMA1, TIMM29, KIAA2013, PDSS1, PALM, GPR160, POLA2, SASH1, ARHGEF26-AS1, PMPCA, SLITRK2, XKR8, ZNF780A, PTK2, NKIRAS2, WDCP, ZNF282, BEX4, TMEFF1, CMC1, NRG3,
LRRC57, DLG2, KBTBD4, DCLK2, MRPL11, ZNF174, IGFLR1, TIGD5, ARSG, WASF3, LGI3, BMP7, RPIA, COX18, TOR2A, ABCB7, TMLHE, IGIP, NCAM2, SETDB1, GMEB1, BANP, ZNF225, RGP1, PPP4C

Transcription factor: ZNF764 (zinc finger protein 764)
